DrugBank Drug Targets
Organism: Homo sapiens
Source: Harmonizome
Sets of proteins targeted by drugs by manual literature curation

## (2S)-2-{[3-(3-aminophenyl)imidazo[1,2-b]pyridazin-6-yl]amino}-3-methylbutan-1-ol
Genes: HASPIN

## 4-{5-[(Z)-(2-IMINO-4-OXO-1,3-THIAZOLIDIN-5-YLIDENE)METHYL]-2-FURYL}-N-METHYLBENZENESULFONAMIDE
A thiazolidinone that has formula C15H13N3O4S2. (Chemical Entities of Biological Interest Ontology, CHEBI_41317)
Genes: CCNA2

## 1-PHENYL-1H-PYRAZOLE-4-CARBOXYLIC ACID
Genes: HPGDS

## N-[2-(1,3-BENZODIOXOL-5-YL)ETHYL]-1-[2-(1H-IMIDAZOL-1-YL)-6-METHYLPYRIMIDIN-4-YL]-D-PROLINAMIDE
Genes: NOS2

## 5-Bromo-N-(2,3-Dihydroxypropoxy)-3,4-Difluoro-2-[(2-Fluoro-4-Iodophenyl)Amino]Benzamide
Genes: MAP2K1

## 4-[[2-[[4-chloro-3-(trifluoromethyl)phenyl]amino]-3H-benzimidazol-5-yl]oxy]-N-methyl-pyridine-2-carboxamide
Genes: KDR

## N'-((2S,3R)-3-AMINO-2-HYDROXY-5-(ISOPROPYLSULFANYL)PENTANOYL)-N-3-CHLOROBENZOYL HYDRAZIDE
Genes: METAP2

## 1-3 Sugar Ring of Pentamannosyl 6-Phosphate
Genes: M6PR

## (N-{4-[(ETHYLANILINO)SULFONYL]-2-METHYLPHENYL}-3,3,3-TRIFLUORO-2-HYDROXY-2-METHYLPROPANAMIDE
Genes: PDK2

## Morpholine-4-Carboxylic Acid [1-(2-Benzylsulfanyl-1-Formyl-Ethylcarbamoyl)-2-Phenyl-Ethyl]-Amide
Genes: CTSS

## 5-(DIMETHYLAMINO)-1-NAPHTHALENESULFONIC ACID(DANSYL ACID)
Genes: F2, F7

## 5-(5-CHLORO-2,4-DIHYDROXYPHENYL)-N-ETHYL-4-(4-METHOXYPHENYL)ISOXAZOLE-3-CARBOXAMIDE
Genes: HSP90AA1

## Ibudilast
Genes: PDE3A, PDE4A, PDE4B, PDE4C, PDE4D

## 1-Ethyl-Pyrrolidine-2,5-Dione
A pyrrolidinone that has formula C6H9NO2. (Chemical Entities of Biological Interest Ontology, CHEBI_44348)
Genes: ERO1B, NSF

## Dihydrogenphosphate Ion
Genes: DCXR

## (1R)-1-{[(4'-METHOXY-1,1'-BIPHENYL-4-YL)SULFONYL]AMINO}-2-METHYLPROPYLPHOSPHONIC ACID
Genes: MMP8

## 5-Chloro-1h-Indole-2-Carboxylic Acid{[Cyclopentyl-(2-Hydroxy-Ethyl)-Carbamoyl]-Methyl}-Amide
Genes: PYGL

## 2-AMINO-4-(2,4-DICHLOROPHENYL)-N-ETHYLTHIENO[2,3-D]PYRIMIDINE-6-CARBOXAMIDE
Genes: HSP90AA1

## Insulin Lispro
Genes: CYP1A2, IGF1R, INSR

## L-Tyrosine
An optically active form of tyrosine having L-configuration. (Chemical Entities of Biological Interest Ontology, CHEBI_17895)
Genes: SLC16A10, SLC16A2, TAT, TH, YARS1, YARS2

## 5-(2-ETHOXYETHYL)-5-[4-(4-FLUOROPHENOXY)PHENOXY]PYRIMIDINE-2,4,6(1H,3H,5H)-TRIONE
A member of the class of barbiturates that is barbituric acid in which the hydrogens at position 5 are replaced by 2-ethoxyethyl and 4-(4-fluorophenoxy)phenoxy groups. It is a potent and selective inhibitor of matrix MMP-13 (metalloproteinase-13, collagenase 3). (Chemical Entities of Biological Interest Ontology, CHEBI_45030)
Genes: MMP13

## Inositol 1,3-Bisphosphate
Genes: EEA1

## 2'-O-Acetyl Adenosine-5-Diphosphoribose
Genes: SIRT5

## N-(4-ACETYLPHENYL)-5-(5-CHLORO-2,4-DIHYDROXYPHENYL)-1H-PYRAZOLE-4-CARBOXAMIDE
Genes: HSP90AA1

## 5-ACETAMIDO-5,6-DIHYDRO-4-HYDROXY-6-ISOBUTOXY-4H-PYRAN-2-CARBOXYLIC ACID
Genes: NEU2

## 3-[(2,2-DIMETHYLPROPANOYL)AMINO]-N-1,3-THIAZOL-2-YLPYRIDINE-2-CARBOXAMIDE
A pyridinecarboxamide that has formula C14H16N4O2S. (Chemical Entities of Biological Interest Ontology, CHEBI_43127)
Genes: METAP1

## 1-N-Acetyl-Beta-D-Glucosamine
Genes: PYGL, PYGM

## 3-(1h-Indol-3-Yl)-2-[4-(4-Phenyl-Piperidin-1-Yl)-Benzenesulfonylamino]-Propionic Acid
Genes: MMP3

## N-cyclopropyl-6-[(6,7-dimethoxyquinolin-4-yl)oxy]naphthalene-1-carboxamide
Genes: KDR

## (2S,3S)-3-{3-[4-(METHYLSULFONYL)PHENYL]-1,2,4-OXADIAZOL-5-YL}-1-OXO-1-PYRROLIDIN-1-YLBUTAN-2-AMINE
An N-acylpyrrolidine that is the pyrrolidine amide of (2S,3S)-2-amino-3-{3-[4-(methylsulfonyl)phenyl]-1,2,4-oxadiazol-5-yl}butanoic acid. (Chemical Entities of Biological Interest Ontology, CHEBI_39955)
Genes: DPP4

